microRNA set: IRX3
Species: Homo sapiens
Database: miEAA, NPInter mature

microRNAs (34):
- hsa-miR-16-1-3p
- hsa-miR-659-3p
- hsa-miR-548s
- hsa-miR-548p
- hsa-miR-3121-3p
- hsa-miR-195-3p
- hsa-miR-125b-1-3p
- hsa-miR-32-3p
- hsa-miR-593-3p
- hsa-miR-218-1-3p
- hsa-miR-15a-3p
- hsa-miR-377-3p
- hsa-miR-342-3p
- hsa-miR-646
- hsa-miR-374b-3p
- hsa-miR-362-3p
- hsa-miR-563
- hsa-miR-449b-3p
- hsa-miR-218-2-3p
- hsa-miR-2054
- hsa-miR-424-3p
- hsa-miR-466
- hsa-miR-380-3p
- hsa-miR-497-3p
- hsa-miR-15b-3p
- hsa-miR-4267
- hsa-miR-374a-3p
- hsa-miR-493-3p
- hsa-miR-520g-3p
- hsa-miR-299-3p
- hsa-miR-487b-3p
- hsa-miR-520h
- hsa-miR-885-3p
- hsa-miR-410-3p
